Transcription factor: Hsf1 (heat shock factor 1)
Species: Mus musculus
Database: TransmiR v3, literature

Repressed microRNAs (1):
- mmu-mir-34a: PMID 24123326
